Phenotype: abnormal bile composition
Species: Mus musculus
Database: Mouse Genome Informatics, Mammalian Phenotype annotations of single-gene genotypes
Description: any alteration in the chemical make up of the greenish-yellow fluid secreted by the liver; normally contains bile acids and salts such as sodium glycocholate and sodium taurocholate as well as cholesterol, biliverdin and bilirubin, mucus, fat, lecithin, and cells and cellular debris
Identifier: MP:0004773
Parent terms: is a abnormal gallbladder morphology

Genes whose perturbation gives this phenotype (22):
- Abcb4 (ATP-binding cassette, sub-family B member 4): Abcb4<tm1Bor>/Abcb4<tm1Bor> PMID:8106172; Abcb4<tm1Bor>/Abcb4<tm1Bor> PMID:14752830
- Abcc2 (ATP-binding cassette, sub-family C member 2): Abcc2<tm1Dgen>/Abcc2<tm1Dgen> PMID:16421286
- Abcd3 (ATP-binding cassette, sub-family D member 3): Abcd3<tm1Safe>/Abcd3<tm1Safe> PMID:25168382
- Acadl (acyl-Coenzyme A dehydrogenase, long-chain): Acadl<tm1Uab>/Acadl<tm1Uab> PMID:9861014
- Amacr (alpha-methylacyl-CoA racemase): Amacr<tm1Jkh>/Amacr<tm1Jkh> PMID:15016763
- Apoc1 (apolipoprotein C-I): Apoc1<tm1Lmh>/Apoc1<tm1Lmh> PMID:17053273
- Blvra (biliverdin reductase A): Blvra<tm1.1Rsto>/Blvra<tm1.1Rsto> PMID:29195835
- Cckar (cholecystokinin A receptor): Cckar<tm1Kpn>/Cckar<tm1Kpn> PMID:15314689
- Cyp27a1 (cytochrome P450, family 27, subfamily a, polypeptide 1): Cyp27a1<tm1Elt>/Cyp27a1<tm1Elt> PMID:11001949
- Cyp7a1 (cytochrome P450, family 7, subfamily a, polypeptide 1): Cyp7a1<tm1Rus>/Cyp7a1<tm1Rus> PMID:8663430
- Gpbar1 (G protein-coupled bile acid receptor 1): Gpbar1<tm1Gvas>/Gpbar1<tm1Gvas> PMID:16724960
- Jchain (immunoglobulin joining chain): Jchain<tm1Jse>/Jchain<tm1Jse> PMID:7500036
- Nr1h4 (nuclear receptor subfamily 1, group H, member 4): Nr1h4<tm1Kok>/Nr1h4<tm1Kok> PMID:12917447; Nr1h4<tm1Gonz>/Nr1h4<tm1Gonz> PMID:17720959
- Pctp (phosphatidylcholine transfer protein): Pctp<tm1Bor>/Pctp<tm1Bor> PMID:15576839
- Pex2 (peroxisomal biogenesis factor 2): Pex2<tm1Plf>/Pex2<tm1Plf> PMID:14673138
- Pon3 (paraoxonase 3): Pon3<tm1Dmsh>/Pon3<tm1Dmsh> PMID:25477283
- Sik3 (SIK family kinase 3): Sik3<tm1Htake>/Sik3<tm1Htake> PMID:22662228
- Slc10a2 (solute carrier family 10, member 2): Slc10a2<tm1Pda>/Slc10a2<tm1Pda> PMID:12819193
- Slc27a5 (solute carrier family 27 (fatty acid transporter), member 5): Slc27a5<tm1Asta>/Slc27a5<tm1Asta> PMID:16618417
- Soat2 (sterol O-acyltransferase 2): Soat2<tm1Far>/Soat2<tm1Far> PMID:11100118
- Stard10 (StAR related lipid transfer domain containing 10): Stard10<tm1Saaa>/Stard10<tm1Saaa> PMID:23200860
- Stard4 (StAR related lipid transfer domain containing 4): Stard4<tm1.2Bres>/Stard4<tm1.2Bres> PMID:19965609
